Organism: Homo sapiens
Source: miEAA, miRTarBase mature

microRNAs (26):
hsa-miR-4710, hsa-miR-6511a-5p, hsa-miR-455-3p, hsa-miR-6516-5p, hsa-miR-6086, hsa-miR-4316, hsa-miR-377-5p, hsa-miR-1910-3p, hsa-miR-3925-3p, hsa-miR-433-5p, hsa-miR-3612, hsa-miR-1227-3p, hsa-miR-6807-5p, hsa-miR-3667-3p, hsa-miR-7703, hsa-miR-4252, hsa-miR-1247-3p, hsa-miR-5008-5p, hsa-miR-6734-3p, hsa-miR-4793-3p, hsa-miR-4257, hsa-miR-6089, hsa-miR-2467-3p, hsa-miR-650, hsa-miR-6499-3p,
hsa-miR-1827

microRNA set: LIPH
